Organism: Homo sapiens
Source: Harmonizome dataset CTD Gene-Chemical Interactions
Set type: chemical
Association: gene-chemical associations by manual literature curation
Measurement: association by literature curation

Genes (11):
ACHE, CHRM1, CHRM2, CHRM3, CHRM4, CHRM5, CHRNA3, CHRNA4, CHRNA7, CHRNB2, CHRNB4

Set: Pancuronium
A steroid ester in which a 5alpha-androstane skeleton is C-3alpha- and C-17beta-disubstituted with acetoxy groups and 2beta- and 16beta-disubstituted with 1-methylpiperidinium-1-yl groups. It is a non-depolarizing curare-mimetic muscle relaxant. (Chemical Entities of Biological Interest Ontology, CHEBI_7907)
Link: http://ctdbase.org/detail.go?type=chem&acc=D010197
